# CREBZF (CREB/ATF bZIP transcription factor)

Organism: Homo sapiens
Source: ChEA3, ARCHS4 co-expression library
Content: the 300 genes whose expression follows the factor's most closely across public RNA-seq samples

Co-expressed genes (300):
DDX17, NUFIP2, HNRNPU, SFPQ, LENG8, SRRM2, ACIN1, EIF4B, OGT, SRSF1, AHSA2P, SNRNP70, PLCG1, WASH5P, XPO1, ILF3, PRKDC, BLTP2, DDX11, KDM5C, HNRNPL, GTF2I, PRRC2B, TRRAP, DDX42,
SP1, KHDC4, ZC3H11A, GIGYF1, GCN1, FUS, CPSF7, NUP210, INPPL1, UBTF, U2AF2, HUWE1, PKD1P1, PANK3, PRPF8, DIDO1, ZNF664, UBR5, ICE1, PRRC2A, NOP9, SMG1, IPO7, DDX39B, NR2C2,
INCENP, CHD3, UBR4, ZNF512B, CCNL2, NMTRS-TGA3-1, IGHD1-1, IGHD1-14, IGHD1-20, IGHD1-26, IGHD1-7, IGHD1OR15-1A, IGHD1OR15-1B, IGHD2-21, IGHD4-11, IGHD4-17, IGHD4-23, IGHD4-4, IGHD4OR15-4A, IGHD4OR15-4B, IGHD5-12, IGHD5-18, IGHD5-24, IGHD5-5, IGHD5OR15-5A,
IGHD5OR15-5B, IGHD6-13, IGHD6-19, IGHD6-25, IGHD6-6, IGHD7-27, IGHVIII-22-2, TRBD1, TRDD1, TRDD2, TRDD3, TRIM60P10Y, ELOCP4, LMNB1, ELOCP13, TSPY21P, IGHD3OR15-3A, IGHD3OR15-3B, KRTAP5-14P, YWHAEP2, HNRNPA3, TSPY16P, MTND3P3, GOLGA8A, SNRNP200,
PURB, SF1, POLE, IGHD2OR15-2A, IGHD2OR15-2B, EEF2, MAT2A, ELOCP9, LRPPRC, UBP1, NEURL4, SMG5, KMT2D, CDY8P, SUGP2, PIEZO1, HNRNPK, PTAR1, DCAF8, MTA2, TMPO, GANAB, MTND3P20, RBM12B, ANAPC2,
TAOK2, RAD23B, GTF3C1, TOPBP1, IGIP, CCDC14, MTA1, RNF169, NSD2, TNPO1, SERBP1, DENND11, NUMA1, TM9SF3, DAZAP1, ASXL1, HNRNPUL1, NUP205, HERC2P2, PBX2, CANX, UPF1, SEC16A, MDN1, RBM12,
IGKV2D-36, NSUN5P1, DHX9, PCNX3, ELOCP10, ELOCP34, CLTC, SH3GLB2, SREBF2, SLC35E2B, TRA2B, CPSF1, MAZ, BIRC6, GOLGA2P7, MOGS, NSD1, ACACA, SRSF5, CHD4, MLLT6, RPL4, INTS1, MPRIP, FAM120A,
FUBP1, INTS3, UQCR11, CNOT1, KHNYN, SLC38A2, BTAF1, TAF15, CHML, ECPAS, TOMM20, HERC2, USP9YP24, BRK1P2, TCF20, TRIO, CRIPTOP1, EIF4G1, HNRNPA2B1, SUPT6H, SF3B3, TICRR, CDKN1B, DDX23, FAM168B,
NUP153, CAPRIN1, ANAPC1, QSOX2, PRPF19, SUN1, KPNB1, ESYT2, IGHVII-67-1, CSDE1, HNRNPA0, KDM2A, MSI2, NSUN2, WDR6, HDGF, CCAR2, ATXN7L3, CELF1, CMTR1, DDB1, RBM15, MED13L, WDR26, SSRP1,
BRD2, USP19, SRRT, PPP1R15B, REPIN1, SLC25A36, SPTAN1, LARP1, PUM2, ROMO1, TUBGCP6, LSM14B, ENGASE, RCC2, RBM33, RECQL4, GNG5, NCAPD2, TAF1D, HNRNPUL2, SETD5, FUBP3, JRK, ATXN2L, ELOCP17,
SENP3, TNPO2, EIF3B, SMCR8, NDUFA6, NOP10, UBE2V1P7, XPOT, PAXBP1, CPS1, SBF1, PDS5A, TMEM259, DUS1L, CLUH, CAD, TRIM28, ZNF217, UGGT1, KDM3B, ATAD2, RBMY2UP, GSE1, GOLGA8B, ANP32A,
SF3B1, AKT1, GLYR1, SMARCD2, NONO, HCFC1, PAN2, KIFC1, DHX15, GABARAP, DYNC1H1, MYBBP1A, ANAPC11, ANKRD52, SLC38A1, RNASEK, NPIPA1, ZRANB2, SCRIB, SEC61B, KMT2B, LMNB2, ENTR1, SPTBN1, RNF40
